microRNA set: GO0055008 cardiac muscle tissue morphogenesis
Species: Rattus norvegicus
Database: miEAA, miRWalk GO mature

microRNAs (1):
rno-miR-34a-5p
